Transcription factor: ZNF3 (zinc finger protein 3)
Species: Homo sapiens
Database: ChEA3 tissue library, pancreas
Content: genes co-expressed with the factor in samples of this tissue

Co-expressed genes (300):
ZNF714, ZNF431, IRGQ, TYRO3, TRO, ZNF765, TFDP2, TTC6, RAB11FIP4, GALNT16, ZNF154, MAPKAPK5, CA14, MAGED4, ZNF528, ZNF557, SPMIP5, ZNF419, HUNK, SALL4, ZNF549, GPC2, ZNF124, CECR2, HIC2,
ZNF445, SACK1F, PGPEP1, VWCE, SFXN5, SBK1, FBN3, SLC25A16, LRIG2, SYAP1, CHFR, RPP14, RIMBP3C, ARHGAP28, SENP5, ADAMTS7, ZNF426, B3GALT1, ZFP42, ZNF611, FAM227A, DPY19L3, IPO5P1, PTPN5, DNAJC10,
TMEM231, UGT3A1, CATSPERG, ZSCAN2, ST3GAL2, SOX11, CDKL5, CHRNA7, N4BP2, SPTLC3, ZNF224, ZNF160, SCUBE3, ZBTB8B, H4C16, CLDN19, ZNF814, ARID3A, LINC02210, PINLYP, GTF2IRD2, GFOD2, ARID3B, DNMT3A, CCDC60,
H4C5, ZNF440, PLCG2, IFT81, ZNF432, ZNF8, DNAL1, CSMD3, UNC13C, PIGL, ZNF548, HEPH, ZNF813, CDH7, EXOSC6, AMOT, KDM5B, OTUD7B, FEM1A, ZNF101, TOR1AIP2, ZNF250, QPRT, RP11-823P9.3, EMID1,
NINL, ASB3, ZNF26, DDX19A, MEX3A, BCL7A, H2BC8, MDM2, ZNF544, SMG1P7, APOE, PCDHA4, ADAMTS16, LAMA1, GPRC5C, AC104131.1, RP11-497H16.5, KIN, LRRC3B, ZNF554, SCAI, ZNF791, NCBP3, AC060834.2, COX18,
TNFRSF9, CCDC122, P3H1, ZNF506, ZNF543, NREP, PCDHA9, ZMYM2, PSPN, C8orf34, TBX10, DENND2A, CPT1C, FOXA1, ZSCAN25, PLEKHJ1, DPEP3, RGPD5, NR6A1, DCAF16, ORAI2, SFT2D2, FAM221A, PCDHB5, PRR30,
SLC19A3, ZSCAN29, PCDHA10, COL4A6, TRIM73, GREB1, NLGN4X, FKRP, ZNF793, ZNF587, DACT3, ZNF268, KPNA5, TAF1D, LIN28A, WDR73, TCTN2, ASTN2, FAM181B, PUS7L, PLEKHH1, ACVR2B, ANKLE2, CFAP69, IP6K2,
AP4S1, ZNF850, CCDC30, ISX, IGF2BP1, CFAP74, NRAP, SLC30A4, FREM2, PDE11A, ZNF320, HTN1, RASEF, DRAXIN, SAG, FRK, ZNF620, HINFP, ADAM32, AC017081.1, AC017081.3, ZNF385C, TIMM23B, COLEC12, CA5A,
ZNF329, WDPCP, LIPG, ATP6V0A2, CLN8, KEL, ADGRD1, SOX4, ZBTB8A, AMHR2, FTO, PDYN, FCGR2A, SPATA17, ZNF844, TMEM212, RGS8, PCDHB2, CHD7, ZNF274, KIF6, HLA-DQA1, KCNE1, ZNF470, COL26A1,
GOLGA2P5, BRWD1, NOPCHAP1, KALRN, KIAA1328, ZNF529, FLVCR1, FIGNL2, AGPAT4, ZNF785, FLCN, GK5, TCTN1, PABIR3, ALOX15P2, DPP10, ZNF347, ZNF70, SFXN2, CCDC169, INTU, RP11-124L9.2, FAM228B, POMK, HERC2P9,
EPB41L4A, RPAP2, CICP27, STX3, GATA4, ZNF354B, RNASE10, RNFT2, ZBTB46, LRIG3, PEAK1, FBXW12, NRSN1, GHR, KDM6A, CDH2, INPP5B, REXO1L1P, ZNF660, ZNF776, CCDC8, TMEM182, TBX22, TUBB2B, ZNF7,
ZNF519, CBX2, CHST12, ZNF383, CSRP2, RP11-74K11.1, LRRC57, CORIN, RP11-111M22.2, SETDB1, C4orf36, SEMA6A, ZNF71, ZNF562, TIGD1, ACSF3, MYLK3, MORN3, GAPDHP53, PCDHGB4, TRMT9B, SULT1B1, IGHVII-30-43, SMAD2, PTCH2
